Organism: Schizosaccharomyces pombe
Source: Gene Ontology annotations
Aspect: cellular component
Evidence codes: IC inferred by curator; IDA direct assay; IEA electronic annotation; ISO sequence orthology; NAS non-traceable author statement; TAS traceable author statement

Genes annotated directly (21):
- aah1 (GPI-anchored glycosyl hydrolase family 13 protein): located in, IEA
- aah2 (alpha-amylase 2): is active in, TAS PMID:12845604 | located in, IEA
- aah3 (GPI-anchored glycosyl hydrolase family 13 protein): located in, IEA
- ags1 (cell wall alpha-1,3-glucan synthase Ags1): is active in, IDA PMID:12673626
- dfg501 (mannan endo-1,6-alpha-mannosidase): is active in, ISO
- dfg502 (mannan endo-1,6-alpha-mannosidase): is active in, ISO
- frp1 (Fe(3+)-chelate reductase Frp1): is active in, TAS PMID:39940646
- gas1 (1,3-beta-glucanosyltransferase Gas1): is active in, TAS PMID:12845604 | located in, IEA
- gas2 (1,3-beta-glucanosyltransferase Gas2): is active in, TAS PMID:12845604 | located in, IEA
- knh3 (protein knh3): is active in, TAS PMID:12845604
- mtl3 (protein Mtl3): is active in, TAS PMID:12845604
- pfl2 (protein Pfl2): is active in, TAS PMID:12845604
- plb2 (phospholipase): is active in, TAS PMID:12845604
- shu1 (protein Shu1): is active in, TAS PMID:12845604
- SPOM_SPAC212.08C (GPI anchored protein): is active in, TAS PMID:12845604
- SPOM_SPAC27E2.11C (Schizosaccharomyces specific protein): is active in, TAS PMID:12845604
- SPOM_SPAC750.07C (uncharacterized protein): is active in, IC
- SPOM_SPBP19A11.02C (uncharacterized protein): is active in, TAS PMID:12845604
- SPOM_SPBPB7E8.01 (uncharacterized protein): is active in, TAS PMID:12845604
- SPOM_SPCC24B10.06 (uncharacterized protein): is active in, TAS PMID:12845604
- sxa1 (aspartic protease Sxa1): is active in, TAS PMID:12845604

Genes annotated directly: is active in, NAS (4):
ecm33, gsf2, SPOM_SPAC212.12, SPOM_SPBPJ4664.02

GO term: external side of plasma membrane
The leaflet of the plasma membrane that faces the extracellular side of the cell, including any protein embedded in, attached to, or peripherally associated with it.
Identifier: GO:0009897
Synonyms: external leaflet of plasma membrane; outer surface of cytoplasmic membrane
Parent terms: is a side of membrane; part of plasma membrane; part of cell surface
